# PMC8346236-NIHMS1724355-supplement-4.xlsx-HBEC siYT Up Genes-hgnc Symbol

Organism: Homo sapiens
Source: Enrichr library Rummagene signatures
Set type: gene sets mined from supplementary tables of open-access papers
Resource: https://rummagene.com/

Labelled up (768):
AAMDC, ABCA13, ABCC6, ABHD17B, ACACB, ACKR3, ACP3, ACP5, ACSS1, ADAM28, ADAMTS15, ADARB2, ADGRL1, ADH1A, ADH1B, ADH1C, ADH7, AGA, AKR1C1, AKR1C2, AKR1C3, AKR1C4, ALDH1A1, ALDH1L1, ALOX15,
AMDHD2, AMIGO1, AMN, ANGPT1, ANGPTL2, ANK3, ANKDD1A, ANKRD10, ANKRD35, ANKRD37, ANKRD65, ANTXR1, APOBEC3B, APOBEC3D, APOBEC3F, APOBEC3G, APOBEC3H, APOBR, APOL1, APOL2, AQP4, ARHGAP20, ARHGAP6, ARHGEF6, ARID5A,
ARMC2, ASAP3, ASRGL1, ATOSA, ATP10B, ATP12A, ATP2A3, ATP7B, ATP8B3, AZGP1, B3GALT5, B9D2, BAG1, BATF, BCL2L11, BCL2L14, BCL6, BCL9, BDKRB2, BEX4, BHLHE41, BMF, BMP3, BMP7, BPI,
BPIFA1, BPIFA2, BPIFB1, BST2, C1RL, C2CD4A, CA11, CA8, CA9, CABLES1, CACFD1, CADM4, CALCOCO1, CALCRL, CAMK1D, CAPN13, CAPN8, CAPN9, CAPS2, CASP1, CASP7, CATSPERB, CBLB, CBR1, CBX7,
CCDC117, CCDC160, CCDC74A, CCDC74B, CCNO, CD14, CD38, CD6, CD7, CD74, CD79A, CD86, CDC20B, CDH26, CDKN1C, CEBPA, CEL, CERS4, CES1, CES1P1, CFAP44, CFAP45, CFD, CH25H, CHL1,
CHN2, CHP2, CHST12, CHST9, CIITA, CITED2, CLDN10, CLDN3, CLIC6, CLN3, CLU, CMPK2, CMYA5, CNIH3, CNKSR3, CNPY4, COL1A1, COL9A2, COQ8A, CP, CPNE2, CPPED1, CPT1B, CRACDL, CRACR2A,
CRACR2B, CREB3L1, CREB3L4, CREBRF, CRYM, CTSC, CTSD, CTSF, CTSL, CTSO, CTSV, CXCL10, CXXC4, CYB5R5, CYBA, CYP1A1, CYP26A1, CYP26B1, CYP2A13, CYP2A6, CYP2A7, CYP2C18, CYP2F1, CYP2F2P, CYP4B1,
CYP4V2, CYP4X1, CYSLTR1, DDIT4L, DEGS2, DENND11, DEPTOR, DGAT2, DISC1, DNAAF3, DNAJA1, DNALI1, DNMT3B, DOK1, DPP4, DPYD, DPYSL3, DTWD2, DUSP2, DYRK1B, DZIP1, EDNRA, EEF2K, EEIG2, EGLN3,
EIF4EBP3, ELAPOR1, EMILIN2, ENPP3, ENPP4, ENPP5, EPHA4, EPHX1, EPSTI1, ERICH5, ERN2, ESRRG, ETV1, EXTL2, EYA1, FAAH, FAM13A, FAM187A, FAM217B, FAM3D, FBLN5, FBXL8, FBXO32, FCGRT, FCMR,
FKBP7, FLT3LG, FMC1, FMC1-LUC7L2, FMO5, FNIP2, FOLH1, FOLH1B, FOXJ1, FOXN3, FOXO4, FRAT1, FRAT2, FREM2, FRMD8, FRMD8P1, FRY, FTL, FZD4, GAREM1, GBP1, GBP2, GBP3, GCLC, GGT7,
GHDC, GLIPR2, GLIS3, GMDS, GMPR, GPC4, GPD1L, GPR143, GPR155, GRIN3B, GSDMD, GSN, GSTA1, GSTA2, GSTA3, GSTA5, GSTM2, GUCY1A1, GULP1, GXYLT2, H4C1, H4C11, H4C12, H4C13, H4C14,
H4C15, H4C16, H4C2, H4C3, H4C4, H4C5, H4C6, H4C8, H4C9, HAPLN3, HBP1, HCAR1, HCAR2, HCAR3, HDAC5, HEPH, HERC6, HEXIM2, HEY1, HIC2, HILPDA, HIP1R, HLA-DMA, HLA-DMB, HLA-DQB1,
HLA-DQB2, HLA-DRA, HLA-DRB1, HLA-DRB3, HLA-DRB4, HLA-DRB5, HMOX1, HOGA1, HOXA4, HOXA5, HOXB3, HPGD, HS3ST3B1, HSD17B14, HSPA1B, HTR2B, ID2, IDO1, IDUA, IFI27, IFI27L1, IFI27L2, IFI30, IFI35, IFI44,
IFI44L, IFIH1, IFIT1, IFIT1B, IFIT2, IFIT3, IFITM1, IFITM10, IFITM2, IFITM3, IFNLR1, IGFBP3, IL19, IL6R, IMPA2, ING4, IPCEF1, IRAG2, IRF2BPL, IRF7, IRX3, IRX5, ISG15, ISOC2, ISYNA1,
ITM2C, IZUMO4, JADE2, JAK3, KAZALD1, KCNE3, KCNE4, KCNJ2, KCNMB4, KCNN3, KCTD14, KCTD6, KDR, KIAA1549, KLHDC3, KLHDC7A, KLHDC7B, KLHDC8B, KLHL24, KLHL3, KRT15, KSR1, LAG3, LAP3, LARGE2,
LBH, LDHD, LDLRAD1, LGALS9, LGALS9B, LGALS9C, LIMD2, LIME1, LIPT2, LMNTD2, LMO2, LOX, LPAR3, LRATD1, LRG1, LRIG1, LRIG3, LRP3, LRP4, LRRC31, LRRC45, LRRC46, LRRC56, LRRN1, LY6E,
LYSMD2, LYZ, LZTFL1, MAF, MAFB, MAN1A1, MAN1C1, MAPK10, MAPK8IP1, MCCC1, MCF2L, MCIDAS, MCOLN1, MECOM, MEIS1, METTL25, MEX3A, MFAP2, MGAT4A, MILR1, MIMS2, MKRN2OS, MLPH, MMP13, MOSPD3,
MPV17L, MPZ, MRM3, MUC16, MUC2, MUC5AC, MUC5B, MX1, MX2, MXI1, MYLIP, N4BP2L1, NADK, NAGPA, NAPB, NCF1, NCF1B, NCF1C, NCF4, NCMAP, NDN, NDUFC2, NDUFC2-KCTD14, NIPAL2, NKAPL,
NKX3-1, NMI, NMNAT3, NOD2, NOX1, NPM2, NPTXR, NR3C2, NR4A2, NREP, NRG2, NT5C3A, NTN1, NUPR1, NYNRIN, OASL, OCEL1, OGFR, OLFML2A, ORMDL3, OSR1, OSR2, OTULINL, OTX1, PARM1,
PARP10, PARP12, PARP14, PARP9, PBXIP1, PCDHA4, PCDHB2, PCDHGA6, PCDHGB8P, PCP4L1, PDE5A, PDK2, PDK4, PELI2, PHETA1, PIERCE1, PIGR, PIK3R3, PIP, PLA2G10, PLA2G4A, PLEKHA4, PLEKHB1, PLEKHF1, PLEKHH1,
PLEKHO1, PLEKHS1, PLIN2, PNPLA7, PNRC1, PON3, POU2AF3, PPFIA3, PPM1H, PPP1R16B, PRKAR2B, PRR15, PRR29, PRR5L, PRRT3, PRRX2, PRSS1, PRSS2, PRSS3, PRSS36, PRSS3P2, PSMB10, PSMB8, PSMB9, RAB17,
RAB30, RAB37, RAPGEF5, RASSF10, RASSF4, RBM43, RBP1, REC8, REEP6, REM2, RENBP, REPS2, RESF1, RFX3, RGL1, RHOU, RIGI, RIPK3, RMDN2, RNF183, RSAD2, RSBN1L, RSPH1, RSPH9, RTN2,
RTP4, RUNDC3A, S100A4, S100A8, SALL2, SAMD9L, SAP30, SARM1, SBK1, SCAMP5, SCGB1A1, SCIN, SCN4B, SECTM1, SELENBP1, SELENOP, SELPLG, SEMA4C, SEMA4D, SEMA6C, SERHL, SERHL2, SERPINA1, SERPINB3, SERPINB4,
SERPINF2, SERPING1, SERTAD4, SGK1, SHF, SHFL, SHISA2, SIDT1, SIX1, SIX4, SLC15A1, SLC15A3, SLC22A4, SLC25A20, SLC26A7, SLC27A1, SLC27A2, SLC29A1, SLC2A12, SLC34A2, SLC37A2, SLC40A1, SLC46A3, SLC4A4, SLC4A8,
SLC51A, SLC5A1, SLC5A5, SLC60A1, SLC6A6, SLC7A2, SLCO4C1, SLFN11, SLFN13, SLITRK6, SMAD9, SMIM1, SMIM22, SMIM31, SMPD3, SMPDL3A, SORD, SORL1, SOX2, SOX21, SP100, SP110, SP140, SP140L, SPATA13,
SPATA24, SPDEF, SPOCK1, SPON2, SRD5A3, SSBP2, SSPN, ST6GAL1, ST8SIA4, STARD10, STAT1, STING1, STON2, SULF1, SULT1A1, SULT1A2, SULT1A3, SULT1A4, SYBU, SYNM, SYT7, SYTL5, TAPBPL, TBXAS1, TCEA3,
TCF4, TCN2, TCTA, TENM4, TENT5A, TENT5C, TESK2, TF, TFF3, TGM2, THRA, THRB, THSD7A, TIPE1, TLE4, TLR1, TLR2, TMC5, TMEM132B, TMEM140, TMEM178B, TMEM198, TMEM229B, TMEM37, TMEM45A,
TMEM59, TMEM71, TMEM86A, TMPRSS3, TMTC1, TNFRSF11A, TNFSF10, TNFSF13, TNFSF13B, TOX3, TP53INP1, TPCN2, TPPP3, TRANK1, TRAPPC6A, TREX1, TRH, TRIB2, TRIM21, TRNP1, TRPV4, TSHZ2, TSPAN8, TST, TTC14,
TUBD1, TYMP, UBE2L6, UBXN10, UCP2, UGT1A10, UGT1A7, UGT1A8, UGT1A9, UGT2A1, USP18, USP41P, VANGL2, VAV3, VMAC, VSTM2L, VWA1, WDR72, WEE1, WFDC2, WFDC3, WLS, XAF1, XKRX, YPEL2,
ZBP1, ZBTB44, ZCCHC2, ZCCHC3, ZCWPW1, ZFP14, ZFP3, ZFTA, ZFYVE26, ZG16B, ZMYND10, ZNF107, ZNF112, ZNF117, ZNF184, ZNF208, ZNF428, ZNF486, ZNF490, ZNF493, ZNF506, ZNF595, ZNF600, ZNF608, ZNF618,
ZNF667, ZNF670, ZNF679, ZNF688, ZNF708, ZNF716, ZNF718, ZNF722, ZNF726, ZNF728, ZNF729, ZNF732, ZNF735, ZNF880, ZNF90, ZNF91, ZNF99, ZSCAN2

Study: PMC8346236
